# severe congenital neutropenia

Organism: Homo sapiens
Source: DISEASES (Jensen lab), knowledge channel; confidence from 1 to 5

A neutropenia characterized by a maturation arrest of granulopoiesis at the level or promyelocytes and early onset of severe bacterial infections.

Genes annotated directly: confidence 5, MedlinePlus (9):
- CSF3R (colony stimulating factor 3 receptor)
- JAGN1 (jagunal vesicle mediated transporter 1)
- TCIRG1 (T cell immune regulator 1, ATPase H+ transporting V0 subunit a3)
- G6PC3 (glucose-6-phosphatase catalytic subunit 3)
- GFI1 (growth factor independent 1 transcriptional repressor)
- WAS (WASP actin nucleation promoting factor)
- VPS45 (vacuolar protein sorting 45 homolog)
- ELANE (elastase, neutrophil expressed)
- HAX1 (HCLS1 associated protein X-1)

Identifier: DOID:0050590
Synonyms: congenital neutropenia; primary neutropenia; severe infantile genetic agranulocytosis; severe infantile genetic neutropenia
Parent terms: is a physical disorder; is a neutropenia
